Organism: Homo sapiens
Source: Enrichr library GeDiPNet 2023
Set type: genes associated with a disease
Resource: http://gedipnet.bicnirrh.res.in/

Genes (127):
ABCA7 ADGRV1 AKT1 ALDH5A1 APOL2 APOL4 APP ARSA ARSG ATP13A2 BCKDHA BCKDHB BCS1L BMPR1A BPTF C9orf72 CDH23 CEP78 CHCHD10 CHI3L1 CIB2 CISD2 CLRN1 COMT CPOX
CTSH CYP27A1 DAOA DBT DCAF17 DISC2 DNAJC6 DNM1L DRD3 ECM1 EPCAM FAN1 FUS GRN HARS1 HCRT HLA-DQB1 HLA-DRB1 HMBS HOMER1 HTR2A HTRA2 JPH3 KCNQ2 KCNQ3
KRAS LRRK2 MED12 MLH1 MLH3 MOG MSH2 MSH6 MT-CO1 MT-CO2 MT-CO3 MT-ND1 MT-ND4 MT-ND5 MT-ND6 MT-TF MT-TH MT-TL1 MT-TQ MT-TS1 MT-TS2 MT-TW MTHFR MYO7A NDP
OPA1 P2RY11 PARK7 PCDH15 PDZD7 PIK3CA PINK1 PMS1 PMS2 PODXL PPT1 PRDM8 PRKN PRNP PRRT2 PSAP PSEN1 PSEN2 PSMD12 RPS20 RTN4R SCN2A SCN8A SEMA4A SLC25A13
SLC52A2 SLC52A3 SLC6A19 SNCA SORL1 SPART SQSTM1 SYN2 TARDBP TBK1 TBP TGFBR2 TNFSF4 TOMM40 TREM2 TTC19 UCHL1 UPF3B USH1C USH1G USH2A VCP VPS13C WFS1 WHRN
ZDHHC9 ZNF365

Set: Hallucinations
